DNAJC27
Homo sapiens, miEAA, NPInter mature

microRNAs (42):
hsa-miR-106a-3p, hsa-miR-106b-3p, hsa-miR-144-3p, hsa-miR-17-3p, hsa-miR-199a-3p, hsa-miR-199b-3p, hsa-miR-203a-3p, hsa-miR-20a-3p, hsa-miR-20b-3p, hsa-miR-25-3p, hsa-miR-27a-3p, hsa-miR-27b-3p, hsa-miR-302a-3p, hsa-miR-302b-3p, hsa-miR-302c-3p, hsa-miR-302d-3p, hsa-miR-302e, hsa-miR-3125, hsa-miR-3167, hsa-miR-3173-3p, hsa-miR-3179, hsa-miR-32-3p, hsa-miR-363-3p, hsa-miR-367-3p, hsa-miR-372-3p,
hsa-miR-373-3p, hsa-miR-4267, hsa-miR-485-3p, hsa-miR-519d-3p, hsa-miR-520a-3p, hsa-miR-520b-3p, hsa-miR-520c-3p, hsa-miR-520d-3p, hsa-miR-520e-3p, hsa-miR-520f-3p, hsa-miR-526b-3p, hsa-miR-650, hsa-miR-766-3p, hsa-miR-876-3p, hsa-miR-92a-1-5p, hsa-miR-92b-3p, hsa-miR-93-3p
